# PD178834

Organism: Homo sapiens
Source: Probes & Drugs

Targets (11):
- HTR2C (5-hydroxytryptamine receptor 2C): biochemical pActivity 6.56
- HTR1D (5-hydroxytryptamine receptor 1D): biochemical pActivity 7.71
- HTR1B (5-hydroxytryptamine receptor 1B): biochemical pActivity 7.71
- DRD2 (dopamine receptor D2): biochemical pActivity 6.61
- HTR2A (5-hydroxytryptamine receptor 2A): biochemical pActivity 6.56
- HTR1A (5-hydroxytryptamine receptor 1A): biochemical pActivity 7.96
- ADRA1B (adrenoceptor alpha 1B): biochemical pActivity 6.86
- HTR2B (5-hydroxytryptamine receptor 2B): biochemical pActivity 6.56
- HTR1F (5-hydroxytryptamine receptor 1F): biochemical pActivity 7.71
- ADRA1A (adrenoceptor alpha 1A): biochemical pActivity 6.86
- ADRA1D (adrenoceptor alpha 1D): biochemical pActivity 6.86
